Organism: Homo sapiens
Source: ChIP-Atlas target genes
Method: ChIP-seq peaks within 1 kb of the transcription start site, averaged over public experiments; at most 1,000 genes are listed

Genes ranked by mean peak score (448):
WDR74, DNAJB4, SIRT4, C12orf57, MTRNR2L2, POLDIP3, UBE2B, CDKL3, TTI2, BRWD1, NFAT5, ADARB1, MTRNR2L8, NRF1, RPRD2, H2BC11, H2AC11, H2BC12, H2AC12, H2BC5, H1-4, MOB3A, IZUMO4, H4C11, TBC1D13,
CSKMT, C11orf98, TUBB2A, WIPF2, NDUFS7, HEXIM1, NUP214, SH2B1, GNB2, BCL6, H4C12, TOP3B, H4C3, MRPL40, HIRA, NOTCH2NLA, ARID1A, WDR70, UBXN7, ZBTB4, POLR2A, GTF2A1, SAV1, H2BC8, H2AC8,
USP17L5, USP17L30, USP17L29, USP17L28, USP17L27, USP17L26, USP17L25, USP17L24, POLR2J3, SLX9, H1-2, H3C2, H4C15, H4C14, PJA2, USP30, SRSF11, FRA10AC1, HMGA1, FZD1, ERMP1, KDM1A, SRP68, ZNF212, WASL,
KRAS, MYLIP, CDK11B, SRSF7, SLC39A13, DNAJB6, TMED2, ANKRD28, MKLN1, CAPZA2, JARID2, PDE7A, PPP6C, TEFM, CUX1, PAXBP1, GDPD1, SMARCA4, NAGK, TMEM65, PEX3, ADAT2, H4C8, ZBTB45, CPEB4,
IQSEC3, H2BC17, H2AC17, KPNA5, SLTM, MRPS18B, SRSF3, VPS13D, DCAF10, PPP4C, NCOA3, MAML3, BRPF1, STX18, PRKDC, MCM4, YWHAB, ARL15, PDAP1, BUD31, MRPL21, IGHMBP2, TRIM28, SUGCT, MPLKIP,
SLC31A2, NOTCH2NLC, RTL10, GNB1L, PPM1B, USP47, H2BC4, H2AC6, ETF1, HNRNPAB, METTL26, GMDS, TNPO1, NUB1, EIF3J, COPS8, CYB561D1, GDI1, BTF3L4, LCORL, ASCC2, BLMH, PGS1, DIP2B, NME1-NME2,
NME1, UFD1, CDC45, CBX8, SLC39A7, RXRB, SGK1, MAPK6, NBEAL2, MANBAL, TUBB4B, TMEM168, SSBP1, POMZP3, KCTD5, GGNBP2, MAF1, LZTR1, INTS10, CAMSAP2, PARPBP, NUP37, EIF2D, PANK3, NCKAP1,
AARS2, RUSC2, RAB5A, HARBI1, EFHB, ATG13, SLC44A1, DMAP1, DEDD, PHRF1, TAB2, POU2F3, H3-3A, CCNL1, MSH4, TSC22D2, SNX18, PAFAH2, OLFM2, FSCN1, CALM1, GBA1, RNF111, PIK3CB, GSTA4,
UVRAG, MAP3K4, JPT1, BMS1, PRKACB, BAG6, RBSN, WAC, AGPAT5, INTS12, GSTCD, RSF1, RREB1, OSCAR, NDUFA3, EPB41L4B, AAMDC, TSR3, JMJD1C, HCCS, GNPTG, ASPSCR1, ZNF165, TRNT1, FOXJ3,
CPSF6, C18orf21, SAR1B, TMEM222, RPS27, GAGE2C, GAGE2B, GAGE2A, FUBP3, H4C2, NAT10, LRRC37A3, KDM4A, PPP1R21, PEA15, PABPN1, GTF2IRD2B, ZNF76, PPP5D1P, EXOC2, CALM3, AMD1, PARN, EDC4, CHD1,
SNAP29, PI4KA, TALDO1, RGP1, GBA2, DPY19L4, ZNF143, TACO1, LSM4, U2SURP, GTF2E2, TLE3, TNRC6A, LRWD1, ALKBH4, SUPV3L1, WDR1, SOS1, SLC40A1, CAND1, FUS, EFCAB14, ZFAND5, WIZ, KLHL11,
AURKAIP1, RCOR3, RELN, MED15, AKIRIN2, RBM34, PSKH1, RNF19B, FAM3C, EIF5A, CLSPN, SNAP47, JMJD4, BCL2L11, ZER1, UCHL3, SFPQ, NFE2L1, COMMD6, RC3H1, RSRP1, RBM28, H4C4, FBXO42, SNX19,
GADD45B, WDR24, TAL1, HSP90AB1, HBG2, STT3B, SFSWAP, KNTC1, CDC73, ANKRD40, SPDYC, GTF2H2C, GTF2H2, GMIP, NSFL1C, GLCCI1, DSTYK, CUL3, TMBIM6, PRDX1, CITED2, POMGNT1, KMT2E, CKAP2, NDE1,
MARF1, CCNC, SCAF8, RBBP5, NUP153, ABCD3, TMEM242, PPP1R37, C17orf75, ZSCAN31, TMC7, STRADA, GP1BB, ZCWPW1, SDCBP, PRAME, MEPCE, KMT2A, KLHL20, FAM133B, EIF1AD, BANF1, MED23, CCDC80, PTCD1,
NDUFS3, KBTBD4, CPSF4, PPP1R8, H2BC13, H2AC13, NXF1, MCUR1, CYCS, MTF2, ATXN2, NR1H3, ARID1B, ACP2, ZMIZ1, RNPS1, TNRC6B, ZNF326, UTP18, TAF6, RAD23A, MBTD1, CNPY4, WBP4, H2AX,
ELF1, CALM2, ATXN7L2, TAF12, SLC38A2, SLC19A2, NOL7, SYCE2, KAT2B, TOR1AIP1, NR3C2, HERC1, GORASP2, ZNF425, ZNF398, KLHDC2, MTRFR, ANKRD17, TUBGCP3, SRSF10, SCRIB, ZZZ3, SNRPE, RPS6KC1, AFF1,
RTN4, DNAJC25-GNG10, DNAJC25, CCDC66, ZNF408, EXOSC6, CDKN2AIP, ARHGAP1, DDX1, PDIK1L, NARF, MMADHC, CCAR2, TATDN3, SELENOH, NSL1, MTIF2, HECTD4, H1-3, CNNM3, LUC7L2, KDM5C, PPP3CA, OAZ1, KDM6A,
DPP9, YJU2, C19orf48P, SSNA1, ANAPC2, PABIR1, BBX, NMNAT1, LZIC, RASAL2, CYP3A5, TUT1, POLR1H, CHD7, PAK1IP1, C6orf52, TCF12, YTHDC1, ATAD3A, ATAD2B, MRPL53, SLC7A11, GSPT1

Factor: CGGBP1 (CGG triplet repeat binding protein 1)
